Organism: Homo sapiens
Source: HGNC gene groups

Members (244):
ACRBP, AGBL1, AGTPBP1, AP5B1, AP5Z1, API5, ARFGEF1, ARFGEF2, ARFGEF3, ARID1A, ARID1B, ARID2, ARMH1, ARMH2, ARMH3, ARMH4, ARVCF, ATM, ATP6V1H, ATR, ATRIP, ATXN10, BTAF1, CAB39, CAB39L,
CAND1, CAND2, CEBPZ, CFAP69, CHIC1, CIP2A, CNOT1, CNOT9, CTNNBL1, CUL9, DAAM1, DAAM2, DCAF1, DIAPH1, DIAPH2, DIAPH3, DNAJC13, DOCK1, DOCK10, DOCK11, DOCK2, DOCK3, DOCK8, DOCK9, DOHH,
DYM, EFR3A, EFR3B, EIF3A, EIF3B, EIF3CL, EIF3D, EIF3M, EXOC3L2, FANCD2, FHIP2A, FHIP2B, FHOD1, FHOD3, FMNL1, FMNL2, FMNL3, FOCAD, FRY, FRYL, FTSJ3, GIGYF1, HEATR1, HEATR3, HEATR4,
HEATR5A, HEATR5B, HEATR6, HEATR9, HECTD1, HGH1, HSF2BP, HSPBP1, HTT, HUWE1, IFRD1, IFRD2, INF2, INSC, INTS1, INTS4, INTS5, INTS7, IQCB1, KIAA0825, KIFAP3, LRBA, LRRK2, LTN1, MAPK7,
MEI1, MINK1, MMS19, MON2, MTOR, MYBBP1A, NAA15, NAA16, NBEA, NBEAL1, NBEAL2, NCAPD2, NCAPD3, NCAPG, NCAPG2, NCDN, NEK10, NELFCD, NF1, NIPBL, NOC2L, NOC3L, NOC4L, NOP9, NUP188,
NUP205, PACRG, PACRGL, PATL2, PDS5A, PDS5B, PELP1, PI4KA, PIEZO2, PIK3R4, PLAA, PPP2R1A, PPP2R1B, PPP2R5A, PPP2R5B, PPP2R5C, PPP2R5D, PPP2R5E, PPP4R1, PPP4R1L, PPP4R3A, PPP4R3B, PPP4R3C, PPP4R4, PPP6R2,
PPP6R3, PRKDC, PSMD1, PSMD2, PSMD5, PSME4, RALGAPA2, RALGAPB, RANBP17, RANBP6, RELCH, RIC8A, RIC8B, RICTOR, RIF1, RIPOR1, RIPOR2, RNF123, RPTOR, RRN3, RRP12, RSPH14, RTTN, RYR2, SAAL1,
SAMD4A, SAMD4B, SARM1, SCYL1, SCYL2, SDAD1, SERAC1, SF3B1, SF3B2, SIL1, SMG1, STAG1, STAG2, STAG3, STAG3L1, STAG3L2, STAG3L3, STK36, SUPT16H, SYMPK, TAF3, TAF6, TANGO6, TARBP1, TBC1D32,
TBCD, TELO2, TERB1, TEX10, TMCO6, TNPO1, TNPO2, TNPO3, TNRC6B, TRIP12, TRPC4AP, TRRAP, TSC1, TSC2, TTBK1, TTC12, TTI1, TTI2, UBE4A, UBR4, ULK4, UNC45A, UNC45B, UNC79, URB1,
USO1, USP34, USP9X, USP9Y, UTP20, VAC14, VEPH1, VIRMA, VPS35, WAPL, WDFY3, WDFY4, WDR7, WDR81, WDR87, ZC3H4, ZER1, ZYG11A, ZYG11B

Further genes annotated to more specific terms (90):
CLASP1, KPNB1, ANKAR, ARMCX6, ARMC9, APC, MROH3P, GPRASP3, ODAD2, COPG1, MROH9, ARMC1, KPNA2, GPRASP2, KPNA1, ARMC12, ARMC8, AP3D1, AP1B1, ARMCX5, AP1G2, KPNA6, COPG2, AP1G1, ELMO1,
RAP1GDS1, ARMC10, MROH5, MROH7, DNAAF5, PUM2, ARMC5, ARMC6, CSE1L, KPNA7, ARMCX1, SPAG6, AP2A2, ARMCX3, TOGARAM1, PKP4, KPNA4, AP2B1, MROH2A, MROH8, AP3B2, AP4E1, ARMC3, THADA, GCN1,
TOGARAM2, XPO6, ARMC7, XPO1, XPO7, MROH4P, CEP104, JUP, PUM3, KPNA5, CTNND2, PKP3, ARMCX4, IPO4, AP2A1, XPO5, CLASP2, PKP2, CTNNB1, XPOT, KPNA3, IPO5, MRO, PKP1, COPB1,
ARMC2, PUM1, ELMO3, CTNND1, ARMCX2, APC2, GPRASP1, ELMO2, MROH2B, XPO4, AP3B1, AP4B1, CKAP5, MROH6, MROH1

Gene group: Armadillo like helical domain containing (ARMH)
References: PMID:10361086, PMID:11551174.
Identifier: HGNC group 1492
Child terms with annotated genes: Armadillo repeat containing (ARMC) (43); Engulfment and cell motility proteins (ELMO) (3); Exportins (XPO) (7); Maestro heat like repeat containing (MROH) (11); Clathrin/coatomer adaptor, adaptin-like, N-terminal domain containing (14); Pumilio homology domain containing (PUM) (3); TOG domain containing (10)
